# Complete atrioventricular block

Organism: Homo sapiens
Source: DisGeNET, all sources
Class: Disease or Syndrome

Score 0.1 to 0.3 (15):
- AFP (alpha fetoprotein)
- FBL (fibrillarin rRNA 2'-O-methyltransferase)
- GPT (glutamic--pyruvic transaminase)
- IFNA1 (interferon alpha 1)
- IFNA13 (interferon alpha 13)
- IFNG (interferon gamma)
- MT-ATP8 (mitochondrially encoded ATP synthase 8)
- MT-TL1 (mitochondrially encoded tRNA leucine 1 (UUA/G))
- PAEP (progestagen associated endometrial protein)
- PTPN11 (protein tyrosine phosphatase non-receptor type 11)
- TRIM21 (tripartite motif containing 21)
- TTN (titin)
- RRM2B (ribonucleotide reductase regulatory TP53 inducible subunit M2B)
- IFNL3 (interferon lambda 3)
- TTN-AS1 (TTN antisense RNA 1)

Score below 0.1, mostly text-mined (388):
HLA-DPB1, TNF, MIR122, CALR, HLA-DRB1, IL2RA, IL17A, ISG20, TLR2, TLR3, IL10, TGFB1, FOXP3, HAVCR2, LGALS3BP, SSB, STAT4, IL21, HLA-A, HLA-C, IFNA2, IL6, IL18, CXCL10, KLRC1,
SLC10A1, TLR4, TLR7, PNPLA3, ALB, ESR1, GSTP1, IFNAR1, IL1B, CXCL8, NCAM1, RO60, TBX18, KLRK1, SLC17A5, IL22, TLR9, KLRC4-KLRK1, CLTC, HLA-B, HMGB1, IL7R, KIR2DL3, PDCD1, PLAAT4,
SLC4A1, SPP1, SRY, STAT3, TSC1, TSC2, SOCS1, TIPE2, RBM45, SLCO6A1, GSTK1, MIR146A, APOA1, OPN1SW, CXCR5, CD14, CD28, CD69, CNR1, CNR2, CP, CCN2, ACE, GEM, GSTM3,
HIF1A, HLA-G, IFI16, IGFBP7, IL4, KIR3DL1, MMP9, SIGLEC1, TAP1, TCF19, TRBV20OR9-2, TERT, TLR1, TLR5, VDR, TNFSF10, DLEU2, ADIPOQ, NCR1, AIM2, HCN4, CXCL13, TNFSF13B, EHMT2, USP18,
RIGI, FGF21, CD274, CD244, MEG3, APOBEC3G, ROBO3, IL23R, GPBAR1, MIR155, MIR192, MIR210, MIR224, IFNL4, ACVR2B, ADAR, ADCYAP1, ANGPT2, APOC3, FAS, AQP4, ARHGAP4, STS, BCL2, HCN2,
BGN, C2, C3, VPS51, CALCR, CASP1, CAT, CD86, CD34, CD36, CD40, CDKN2A, CDO1, CHI3L1, CISH, CCR8, COX8A, CPB2, CPOX, CR1, CRP, CST3, NKX2-5, CTNNB1, CUX1,
CYBB, CYP27B1, DCK, DES, DNMT1, DNMT3A, ATN1, EPAS1, EPHA1, EPO, ERV3-1, EXTL3, F2, F11, FABP4, FCGR3A, FCGR3B, FCN2, FOLH1, GGT1, GJA5, CXCR3, NR3C1, PDIA3, GSN,
GZMB, HLA-DMA, HLA-DPA1, HLA-DQA1, HLA-DQB1, HLA-DRB5, HLA-E, HLA-J, HNRNPH1, HOXA10, HOXD13, HP, HSF4, HSPA1L, HTR4, IFNAR2, IFNB1, IFNGR1, IFNGR2, IGF1R, IGFBP2, IL1A, IL1RN, IL2, CXCR1,
IL15, IRF5, IRF7, ITGAE, KCNH2, KCNQ1, KIR2DL1, KIR2DS1, KIR3DL2, KLRC2, TNPO1, KRT5, KRT18, LCN2, LGALS3, LGALS9, MAL, MBD1, MBL2, CIITA, CXCL9, MOV10, MPI, MT1G, MT1M,
NUCB1, OPRL1, PCYT1A, ABCB1, PIN1, PLA2G2A, PLAGL1, PNOC, PMM2, PON1, POU5F1, PPARG, MAPK9, MAP2K7, PSMB9, RAG1, RORA, S100A4, S100A9, S100A12, CCL5, CCL11, CCL24, CXCL6, CXCL12,
SLC6A8, SLC8A1, SOD1, SOX9, SOX11, STAT1, ADAM17, TAP2, TAPBP, TNFRSF1A, TNFRSF1B, TXN, UBE2L3, UQCRB, VHL, VIM, VWF, XRCC4, CDR3, TNFRSF6B, IL18R1, TMEM11, MBD4, MBD2, NOL3,
RGN, IL32, CD163, COX5A, PPIP5K1, HDAC9, HDAC4, RAPGEF5, NAMPT, EBI3, KLRG1, CCL26, BATF, ARFGEF1, FGL2, DSTN, RIPK3, ADAMTS13, ATF6, KIF1B, TBC1D9, ZCCHC14, JMJD6, SIRT1, ANGPTL2,
RASD2, TMEFF2, GCA, SH2B1, VCX, SIGLEC9, ICOS, TBX21, IL21R, GOLM1, TLR8, IL23A, TDP2, GHRL, KCTD9, VPS53, CHDH, UBE2Q1, PAG1, RETN, BMAL2, CD248, VARS2, NDRG2, MAVS,
RPTOR, EP400, GOLPH3, SMOC1, IFIH1, XPO4, MAPKAP1, MBOAT7, FSD1, PPP1R2C, CD276, FSD1L, GPT2, ADO, GGTLC1, ATP5IF1, IL17F, NLRP3, CTHRC1, APOA5, TRIM69, TICAM1, PTCRA, ARID2, APOBEC3A,
FOLH1B, NEAT1, STING1, ZACN, SFTA2, ST20, MIRLET7G, MIRLET7I, MIR106A, MIR130A, MIR144, MIR148A, MIR150, MIR182, MIR195, MIR21, MIR22, MIR222, MIR30C1, MIR30C2, MIR33A, MIR34A, MIR99A, POU5F1P3, POU5F1P4,
HLA-DPA2, GGTLC5P, MIR92B, GGTLC3, GGT2P, GGTLC4P, HAR1A, HAR1B, MIR4804, MIR7855, LOC102724197, TP53COR1, CERNA3

UMLS: C0151517
